GO term: protein-containing complex binding
Species: Sus scrofa
Database: Gene Ontology annotations
Description: Binding to a macromolecular complex.
Identifier: GO:0044877
Synonyms: protein complex binding
Parent terms: is a binding
Child terms with annotated genes: complement component C1q complex binding (7); type I interferon receptor binding (18); integrin binding (89); collagen binding (42); anaphase-promoting complex binding (8); immunoglobulin binding (12); MHC protein complex binding (13); spectrin binding (18); nucleosome binding (41); G-protein beta/gamma-subunit complex binding (20); mismatch repair complex binding (10); heterotrimeric G-protein binding (5); Fc-gamma receptor I complex binding (1); AP-2 adaptor complex binding (9); AP-1 adaptor complex binding (5); AP-3 adaptor complex binding (8); mediator complex binding (5); BLOC-2 complex binding (2); T cell receptor binding (3); ribonucleoprotein complex binding (138); activin binding (7); actin filament binding (166); NuA4 histone acetyltransferase complex binding (1); TAP complex binding (1); oligosaccharyltransferase complex binding (3); BBSome binding (2); TSC1-TSC2 complex binding (1); fibrinogen binding (2); proteasome binding (14); dynein complex binding (15); protein-lipid complex binding (18); Arp2/3 complex binding (13); IkappaB kinase complex binding (1); Sec61 translocon complex binding (1); P-TEFb complex binding (4); intraciliary transport particle A binding (2); intraciliary transport particle B binding (3); NuRD complex binding (1); mitochondrial proton-transporting ATP synthase complex binding (2); mRNA cap binding complex binding (4); BAT3 complex binding (3); beta-catenin destruction complex binding (2); TORC2 complex binding (1); retromer complex binding (5); SCF ubiquitin ligase complex binding (1); CCR4-NOT complex binding (3)
Aspect: molecular function
Further genes annotated only to more specific terms: 669
Evidence codes: IBA biological aspect of ancestor; IEA electronic annotation; ISS sequence or structural similarity

Genes annotated directly (5):
- TSHR (thyroid stimulating hormone receptor): enables, IEA; ISS
- MLC1 (modulator of VRAC current 1): enables, ISS; IEA
- NUF2 (NUF2 component of NDC80 kinetochore complex): enables, IBA
- NPTXR (neuronal pentraxin receptor): enables, ISS
- MYC (MYC proto-oncogene, bHLH transcription factor): enables, IEA; ISS

Genes annotated directly: enables, IEA (125):
ACD, ADM2, ADRB2, AGER, AMOTL2, ANKRD54, APC, APOE, APPL2, ATG101, ATM, BAG3, BRK1, CAPG, CARMIL1, CAV3, CCDC146, CDKN1A, CDKN1C, CEP131, CHMP6, CIB2, CIRSR, CLNK, CLU,
CNTF, CRB2, DAB2IP, DCLRE1B, DDB2, DEPDC5, DERL2, DERL3, DET1, DHX34, ECM2, EPHB1, EPHB2, EPOP, FBN1, FMR1, GGA3, GNB2, GNB4, GTSF1L, HCLS1, HELB, HMBOX1, INCA1, ING2,
IP6K2, ITGA2, ITGB1, KCTD2, KIF3A, KIF5B, KRAS, LCA5, LIMK2, LIN37, LOC100620274, LOC102165761, MB21D2, MCM9, MCRIP2, MCUR1, ME3, MED1, MLKL, MTHFR, MTOR, NACC2, NDUFAF2, NRAS, NUMA1,
PDGFRA, PEX1, PEX26, PEX6, PINK1, POLDIP3, PRICKLE1, PRNP, PSMG3, PTPRF, RAP1A, RIPK1, RIPK3, RNF5, RPTOR, RRAS, RS1, SAMTOR, SESN2, SF3B3, SIX2, SLF1, SLF2, SPATA2, STRN,
TBC1D5, TELO2, TERF2, TFRC, TLR2, TRAF2, TREM2, TSSK2, TSSK6, TUB, TULP2, TULP3, ULK1, UPF1, UTRN, VHL, VIPAS39, VPS4A, VPS4B, WDR47, WIZ, WRAP53, WRN, XRCC5, XRCC6
